# RNA splicing, via transesterification reactions

Organism: Homo sapiens
Source: Gene Ontology annotations
Aspect: biological process
Further genes annotated only to more specific terms: 307
Evidence codes: IDA direct assay; IEA electronic annotation; IMP mutant phenotype; NAS non-traceable author statement; TAS traceable author statement

Splicing of RNA via a series of two transesterification reactions.

Genes annotated directly (25):
- MPHOSPH10 (M-phase phosphoprotein 10): involved in, NAS PMID:9450966
- SCAF11 (SR-related CTD associated factor 11): involved in, IDA PMID:9447963
- DBR1 (debranching RNA lariats 1): involved in, IMP PMID:10982890
- SRSF10 (serine and arginine rich splicing factor 10): involved in, IDA PMID:9774382; IEA
- PRPF8 (pre-mRNA processing factor 8): involved in, TAS PMID:9774689
- KHSRP (KH-type splicing regulatory protein): involved in, TAS PMID:10911989
- SF3B3 (splicing factor 3b subunit 3): involved in, TAS PMID:10490618
- BCAS2 (BCAS2 pre-mRNA processing factor): involved in, TAS PMID:9731529
- SF3A3 (splicing factor 3a subunit 3): involved in, TAS PMID:7816610
- SF3B1 (splicing factor 3b subunit 1): involved in, NAS PMID:9585501
- SF3B4 (splicing factor 3b subunit 4): involved in, TAS PMID:7958871
- GEMIN2 (gem nuclear organelle associated protein 2): involved in, TAS PMID:9323129
- PRPF3 (pre-mRNA processing factor 3): involved in, TAS PMID:9328476
- PRPF4 (pre-mRNA splicing tri-snRNP complex factor PRPF4): involved in, NAS PMID:9328476
- SMNDC1 (survival motor neuron domain containing 1): involved in, TAS PMID:9731529; IEA
- DDX23 (DEAD-box helicase 23): involved in, TAS PMID:9409622
- TXNL4A (thioredoxin like 4A): involved in, TAS PMID:10610776
- SRSF4 (serine and arginine rich splicing factor 4): involved in, TAS PMID:8321209; IEA
- WDR83 (WD repeat domain 83): involved in, IDA PMID:11991638
- PRPF6 (pre-mRNA processing factor 6): involved in, NAS PMID:10788320
- SRRM1 (serine and arginine repetitive matrix 1): involved in, TAS PMID:9531537
- SLU7 (spliceosome associated SLU7): involved in, IDA PMID:10197984
- SNRNP40 (small nuclear ribonucleoprotein U5 subunit 40): involved in, TAS PMID:9774689; IEA
- TRA2B (transformer 2 beta homolog): involved in, TAS PMID:9546399
- LSM1 (LSM1 homolog, mRNA degradation associated): involved in, TAS PMID:10369684

Genes annotated directly: involved in, IEA (4):
- RBM17 (RNA binding motif protein 17)
- SRSF6 (serine and arginine rich splicing factor 6)
- SRSF5 (serine and arginine rich splicing factor 5)
- SMN1 (survival of motor neuron 1, telomeric)

Identifier: GO:0000375
Parent terms: is a RNA splicing
Child terms with annotated genes: RNA splicing, via transesterification reactions with bulged adenosine as nucleophile (331)
